# MP_ABNORMAL_OCCIPITAL_BONE_MORPHOLOGY

Organism: Mus musculus
Source: MSigDB 2026.2.Mm, Mammalian Phenotype Ontology

any structural anomaly of the bone at the lower, posterior part of the skull

Members (96):
4933434E20Rik, Actn4, Alx1, Ank, Apaf1, Arl6, Baiap2, Bmp7, Bmper, Cacna1s, Cbx2, Cdx1, Chrd, Chtop, Cir1, Cpap, Crebbp, D930028M14Rik, Dbn1, Disp1, Dlx5, Dmrt2, Dyrk2, Evc, Fgf9,
Fgfr1, Fgfr3, Fgfrl1, Flnb, Foxc1, Foxc2, Foxn3, Gas1, Gbx2, Gja1, Gli2, Gm5544, Gtf2ird1, H13, Hectd1, Hhat, Hoxa1, Hoxa2, Hoxd1, Hoxd3, Hoxd4, Hspg2, Idua, Ift140, Kat6b,
Lmx1b, Ltbp1, Ltbp3, Mbtd1, Memo1, Mks1, Mn1, Mnt, Morc2a, Msx2, Nedd4, Nkx3-2, Nog, Npr2, Nsun2, Pcgf2, Pgap1, Phc1, Pign, Prrc2b, Prrx1, Psen1, Psip1, Pth1r, Rarb,
Rarg, Rogdi, Rpgrip1l, Runx2, Scube1, Sh3pxd2a, Shh, Ski, Slc10a7, Sp3, Sp8, Spry2, Tbx1, Tbx15, Tbx18, Tcf15, Tgfb2, Tmem107, Tshz1, Wdr19, Wnt9a

Exact source: MP:0005269
